Organism: Mus musculus
Source: Gene Ontology annotations
Aspect: biological process
Evidence codes: IBA biological aspect of ancestor; IDA direct assay; IEA electronic annotation; IMP mutant phenotype; ISO sequence orthology; ISS sequence or structural similarity; TAS traceable author statement

Genes annotated directly (6):
- Flii (flightless I actin binding protein): acts upstream of or within, TAS PMID:11971982 | involved in, IBA
- Fmnl1 (formin-like 1): involved in, IDA PMID:21148482
- Gsn (gelsolin): involved in, IMP PMID:23325791; ISS; IBA; IEA; 1 more
- Scin (scinderin): involved in, IBA; IEA; ISO
- Srgap2 (SLIT-ROBO Rho GTPase activating protein 2): involved in, ISS; ISO
- Vil1 (villin 1): involved in, IBA; IEA; ISO

Genes annotated directly: involved in, IBA (7):
- Vill (villin-like)
- Avil (advillin)
- Cfl2 (cofilin 2, muscle)
- Capg (capping actin protein, gelsolin like)
- Dstn (destrin)
- Svil (supervillin)
- Cfl1 (cofilin 1, non-muscle)

Shown not to apply (1):
- Dbnl (drebrin-like): acts upstream of or within, IDA PMID:10637315

Further genes annotated to more specific terms (2):
- Gmfb (glia maturation factor, beta)
- Gmfg (glia maturation factor, gamma)

GO term: actin filament severing
The process in which an actin filament is broken down into smaller filaments.
Identifier: GO:0051014
Synonyms: F-actin severing
Parent terms: is a actin filament-based process
Child terms with annotated genes: actin filament debranching (2)
